Organism: Rattus norvegicus
Source: Rat Genome Database disease ontology annotations
Evidence codes: ISO sequence orthology

Genes annotated directly (1):
- Ggps1 (geranylgeranyl diphosphate synthase 1): ISO from OMIM; ISO from ClinVar PMID:25741868

Disease: MUSCULAR DYSTROPHY, CONGENITAL HEARING LOSS, AND OVARIAN INSUFFICIENCY SYNDROME
This disease is an autosomal recessive systemic disorder characterized by progressive muscle weakness, sensorineural hearing loss, and endocrine abnormalities, mainly primary amenorrhea due to ovarian insufficiency.
Identifier: DOID:9006229
Synonyms: MDHLO
Parent terms: is a sensorineural hearing loss; is a primary ovarian insufficiency; is a muscular dystrophy
